Phenotype: decreased mean corpuscular volume
Species: Mus musculus
Database: Mouse Genome Informatics, Mammalian Phenotype annotations of single-gene genotypes
Description: less than the average amount of space occupied by each red blood cell, calculated from the hematocrit and red cell count, in erythrocyte indices
Identifier: MP:0002591
Synonyms: decreased MCV; low MCV; low mean corpuscular volume; reduced mean corpuscular volume
Parent terms: is a abnormal mean corpuscular volume

Genes whose perturbation gives this phenotype (252):
- Aadacl4 (arylacetamide deacetylase like 4): Aadacl4<em1(IMPC)Ccpcz>/Aadacl4<em1(IMPC)Ccpcz>
- Abcc2: Abcc2<tm2b(KOMP)Wtsi>/Abcc2<tm2b(KOMP)Wtsi>
- Abcg8: Abcg8<tm1b(KOMP)Wtsi>/Abcg8<tm1b(KOMP)Wtsi>
- Aco1: Aco1<em1(IMPC)J>/Aco1<em1(IMPC)J>
- Acot2: Acot2<em1(IMPC)J>/Acot2<em1(IMPC)J>
- Acta2: Acta2<em1(IMPC)H>/Acta2<em1(IMPC)H>
- Adam5: Adam5<em1(IMPC)J>/Adam5<em1(IMPC)J>
- Add1: Add1<tm1Llp>/Add1<tm1Llp> PMID:18723693
- Add2: Add2<tm1Llp>/Add2<tm1Llp> PMID:10485892
- Adgrf5: Adgrf5<tm1b(KOMP)Wtsi>/Adgrf5<tm1b(KOMP)Wtsi>
- Adgrl4: Adgrl4<em1(IMPC)Mbp>/Adgrl4<em1(IMPC)Mbp>
- Ahsp: Ahsp<tm1.1Mjwe>/Ahsp<tm1.1Mjwe> PMID:15545996; Ahsp<tm1Mjwe>/Ahsp<tm1Mjwe> PMID:15545996
- Aldh3a2: Aldh3a2<tm1a(EUCOMM)Wtsi>/Aldh3a2<tm1a(EUCOMM)Wtsi>
- Anapc7: Anapc7<em1(IMPC)J>/Anapc7<em1(IMPC)J>
- Ank1: Ank1<Rbc2>/Ank1<+> PMID:19179303; Ank1<M1Wlst>/Ank1<+> PMID:21193012; Ank1<M1Wlst>/Ank1<M1Wlst> PMID:21193012; 3 more
- Ankrd13c: Ankrd13c<em1(IMPC)Tcp>/Ankrd13c<em1(IMPC)Tcp>
- Ap2a1: Ap2a1<em1(IMPC)J>/Ap2a1<em1(IMPC)J>
- Aplp2: Aplp2<tm2b(EUCOMM)Hmgu>/Aplp2<tm2b(EUCOMM)Hmgu>
- Arl6ip1: Arl6ip1<tm1b(EUCOMM)Hmgu>/Arl6ip1<tm1b(EUCOMM)Hmgu>
- Asah1: Asah1<tm1.2Geno>/Asah1<tm1.2Geno> PMID:29908121
- Aspg: Aspg<em1(IMPC)Tcp>/Aspg<em1(IMPC)Tcp>
- Aspn: Aspn<tm1b(EUCOMM)Hmgu>/Aspn<tm1b(EUCOMM)Hmgu>
- Asxl2: Asxl2<tm1b(EUCOMM)Hmgu>/Asxl2<tm1b(EUCOMM)Hmgu>
- Atl2: Atl2<tm2b(EUCOMM)Hmgu>/Atl2<+>
- Atp13a3: Atp13a3<em1(IMPC)J>/Atp13a3<em1(IMPC)J>
- Atp4a (ATPase, H+/K+ exchanging, gastric, alpha polypeptide): Atp4a<m1Btlr>/Atp4a<m1Btlr> PMID:21976678
- Atp6v1b2: Atp6v1b2<tm1b(KOMP)Wtsi>/Atp6v1b2<+>
- Atp8b1: Atp8b1<em1(IMPC)Tcp>/Atp8b1<em1(IMPC)Tcp>
- Bag1: Bag1<tm1a(EUCOMM)Hmgu>/Bag1<tm1a(EUCOMM)Hmgu>
- Bex6: Bex6<tm1.1(KOMP)Vlcg>/Bex6<tm1.1(KOMP)Vlcg>
- Blvra: Blvra<tm1.1Rsto>/Blvra<tm1.1Rsto> PMID:29195835
- Bnip3l (BCL2/adenovirus E1B interacting protein 3-like): Bnip3l<Gt(XT0573)Wtsi>/Bnip3l<Gt(XT0573)Wtsi> PMID:18454133
- Bola2: Bola2<tm1(KOMP)Wtsi>/Bola2<tm1(KOMP)Wtsi>
- Btf3: Btf3<em1(IMPC)Tcp>/Btf3<+>
- C2cd5: C2cd5<em1(IMPC)Tcp>/C2cd5<em1(IMPC)Tcp>
- C9orf72: C9orf72<tm1Eggn>/C9orf72<tm1Eggn> PMID:27412785; C9orf72<tm1.1Eggn>/C9orf72<tm1.1Eggn> PMID:27412785
- Cab39l: Cab39l<tm1b(EUCOMM)Wtsi>/Cab39l<tm1b(EUCOMM)Wtsi>
- Capza1: Capza1<em1(IMPC)Tcp>/Capza1<em1(IMPC)Tcp>
- Ccdc59: Ccdc59<em1(IMPC)J>/Ccdc59<+>
- Cd276: Cd276<tm2b(EUCOMM)Hmgu>/Cd276<tm2b(EUCOMM)Hmgu>
- Cep43 (centrosomal protein 43): Cep43<tm1b(EUCOMM)Hmgu>/Cep43<+>
- Chp1: Chp1<em1(IMPC)Tcp>/Chp1<+>
- Clcnkb: Clcnkb<em1(IMPC)Mbp>/Clcnkb<em1(IMPC)Mbp>
- Cldn13: Cldn13<tm1.1(KOMP)Vlcg>/Cldn13<tm1.1(KOMP)Vlcg>
- Clptm1: Clptm1<em1(IMPC)Tcp>/Clptm1<+>
- Col11a2: Col11a2<tm1b(KOMP)Wtsi>/Col11a2<+>
- Col4a5: Col4a5<tm1b(EUCOMM)Wtsi>/Y
- Cp: Cp<tm1b(KOMP)Wtsi>/Cp<tm1b(KOMP)Wtsi>
- Cpox: Cpox<Rgsc0129>/Cpox<+>; Cpox<Rbc16>/Cpox<+> PMID:28600349
- Crlf3: Crlf3<tm1b(KOMP)Wtsi>/Crlf3<tm1b(KOMP)Wtsi>
- Ctsm: Ctsm<tm1(KOMP)Wtsi>/Ctsm<tm1(KOMP)Wtsi>
- Cuedc1: Cuedc1<em1(IMPC)J>/Cuedc1<em1(IMPC)J>
- Cybb: Cybb<tm2b(KOMP)Wtsi>/Cybb<tm2b(KOMP)Wtsi>
- D16Ertd472e: D16Ertd472e<tm1b(EUCOMM)Wtsi>/D16Ertd472e<tm1b(EUCOMM)Wtsi>
- Dbn1: Dbn1<tm1a(KOMP)Wtsi>/Dbn1<tm1a(KOMP)Wtsi>
- Dhx15: Dhx15<em1(IMPC)Tcp>/Dhx15<+>
- Diaph3: Diaph3<tm1b(KOMP)Mbp>/Diaph3<+>
- Dlec1: Dlec1<tm1b(EUCOMM)Wtsi>/Dlec1<tm1b(EUCOMM)Wtsi>
- Dmtn: Dmtn<tm1Ahc>/Dmtn<tm1Ahc> PMID:12011427
- Dnaja4: Dnaja4<tm1b(KOMP)Wtsi>/Dnaja4<tm1b(KOMP)Wtsi>
- Dnajc7: Dnajc7<tm1b(KOMP)Wtsi>/Dnajc7<tm1b(KOMP)Wtsi>
- Egfem1 (EGF-like and EMI domain containing 1): Egfem1<em1(IMPC)J>/Egfem1<em1(IMPC)J>
- Eid2b: Eid2b<em1(IMPC)J>/Eid2b<+>
- Eif2b5: Eif2b5<tm1a(EUCOMM)Wtsi>/Eif2b5<+>
- Epb41: Epb41<tm1Cnby>/Epb41<tm1Cnby> PMID:9927493; Epb41<tm1b(KOMP)Mbp>/Epb41<+>
- Epb42: Epb42<tm1Llp>/Epb42<tm1Llp> PMID:10359562
- Erfe (erythroferrone): Erfe<tm1Lex>/Erfe<tm1Lex> PMID:24880340
- Exoc6: Exoc6<hbd>/Exoc6<hbd> PMID:16289749
- f: f/f PMID:5929249
- F2: F2<tm1b(EUCOMM)Hmgu>/F2<+>
- Fam135a: Fam135a<em1(IMPC)Tcp>/Fam135a<em1(IMPC)Tcp>
- Fam24b: Fam24b<em1(IMPC)J>/Fam24b<em1(IMPC)J>
- Fbxo10: Fbxo10<tm1b(KOMP)Wtsi>/Fbxo10<tm1b(KOMP)Wtsi>
- Fbxo36: Fbxo36<tm1b(KOMP)Wtsi>/Fbxo36<tm1b(KOMP)Wtsi>
- Fbxo5: Fbxo5<em1(IMPC)Mbp>/Fbxo5<+>
- Fcer1g: Fcer1g<tm1b(KOMP)Wtsi>/Fcer1g<tm1b(KOMP)Wtsi>
- Fech: Fech<m1Pas>/Fech<tm1.1(FECH*)Emi> PMID:28093505
- Fgg: Fgg<tm1Lord>/Fgg<tm1Lord> PMID:15304068
- Fkbp10: Fkbp10<tm2a(EUCOMM)Wtsi>/Fkbp10<+>
- Fkbp4: Fkbp4<em1(IMPC)Mbp>/Fkbp4<em1(IMPC)Mbp>
- Fosb: Fosb<tm1b(KOMP)Wtsi>/Fosb<tm1b(KOMP)Wtsi>
- Gak: Gak<em1(IMPC)Ccpcz>/Gak<+>
- Gde1: Gde1<tm1b(EUCOMM)Hmgu>/Gde1<+>
- Gimap6: Gimap6<tm1b(KOMP)Wtsi>/Gimap6<tm1b(KOMP)Wtsi>
- Gkn2: Gkn2<tm1.1(KOMP)Vlcg>/Gkn2<tm1.1(KOMP)Vlcg>
- Glra2: Glra2<tm1b(KOMP)Wtsi>/Y
- Gna11: Gna11<tm1b(EUCOMM)Wtsi>/Gna11<tm1b(EUCOMM)Wtsi>
- Gpatch4: Gpatch4<em1(IMPC)Ccpcz>/Gpatch4<em1(IMPC)Ccpcz>
- Gpn1: Gpn1<em1(IMPC)J>/Gpn1<+>
- Gpr146 (G protein-coupled receptor 146): Gpr146<em1(IMPC)H>/Gpr146<em1(IMPC)H>
- Gt(ROSA)26Sor: Gt(ROSA)26Sor<tm3.1(CAG-Il17a)Awai>/Gt(ROSA)26Sor<+> PMID:19075395
- Gtpbp10: Gtpbp10<tm1b(KOMP)Mbp>/Gtpbp10<tm1b(KOMP)Mbp>
- Gtpbp4: Gtpbp4<em1(IMPC)Tcp>/Gtpbp4<+>
- Gzf1: Gzf1<em1(IMPC)Tcp>/Gzf1<+>
- Hagh: Hagh<em1(IMPC)Tcp>/Hagh<em1(IMPC)Tcp>
- Hba: Hba<tm1Paz>/Hba<tm1Paz> PMID:7550311; Hba<tm1Ney>/Hba<tm1Ney> PMID:12920035; Hba<b2(th)>/Hba<+> PMID:879556; 6 more
- Hba-a1: Hba-a1<tm1Ywk>/Hba-a1<tm1Ywk> PMID:8781443; Hba-a1<tm1Ywk>/Hba-a1<+> PMID:8781443
- Hbb: Hbb<d3th>/Hbb<d3th> PMID:6313205; Hbb<tm2Unc>/Hbb<+> PMID:9490703; Hbb<tm1.1(HBG1,HBB*)Ryan>/Hbb<+> PMID:19098001; 1 more
- Hbb-b1: Hbb-b1<tm1Shs>/Hbb-b1<tm1Shs> PMID:12127975; Hbb-b1<MommeD7>/Hbb-b1<+> PMID:23040355; Hbb-b1<Rbc13>/Hbb-b1<+> PMID:23040355
- hem6: hem6/hem6 PMID:18780836
- Hemgn: Hemgn<tm1.1(KOMP)Vlcg>/Hemgn<tm1.1(KOMP)Vlcg>
- Heph: Heph<sla>/Heph<sla> PMID:5903585; Heph<sla>/Y PMID:5903585
- Hmgb3: Hmgb3<tm1Dmb>/Y PMID:15358624
- Hmox1: Hmox1<tm1Poss>/Hmox1<tm1Poss> PMID:9380735
- Hsd17b1: Hsd17b1<tm1.1(KOMP)Vlcg>/Hsd17b1<tm1.1(KOMP)Vlcg>
- Idh2: Idh2<tm1b(EUCOMM)Hmgu>/Idh2<tm1b(EUCOMM)Hmgu>
- Il2ra: Il2ra<tm1b(EUCOMM)Wtsi>/Il2ra<tm1b(EUCOMM)Wtsi>
- Ints3: Ints3<em1(IMPC)J>/Ints3<+>
- Ints8: Ints8<em1(IMPC)Tcp>/Ints8<+>
- Ireb2 (iron responsive element binding protein 2): Ireb2<tm1Mwh>/Ireb2<tm1Mwh> PMID:15956281; Ireb2<tm1Roua>/Ireb2<tm1Roua> PMID:21907140; Ireb2<tm1.1Eal>/Ireb2<tm1.1Eal> PMID:24896637
- Itch (itchy, E3 ubiquitin protein ligase): Itch<tm1b(EUCOMM)Hmgu>/Itch<tm1b(EUCOMM)Hmgu>
- Jak1: Jak1<M1Mhda>/Jak1<+> PMID:23791841
- Jak2: Jak2<tm1.1Jlvl>/Jak2<tm1.1Jlvl> PMID:20472827
- Katnal1: Katnal1<em1(IMPC)Tcp>/Katnal1<+>
- Kcne2: Kcne2<tm1a(EUCOMM)Wtsi>/Kcne2<tm1a(EUCOMM)Wtsi> PMID:25127743
- Kctd1: Kctd1<em1(IMPC)J>/Kctd1<em1(IMPC)J>; Kctd1<Mhdahst014>/Kctd1<+> PMID:28818080
- Kit: Kit<M1Hmgu>/Kit<+> PMID:21553221; Kit<tm4.1Bsm>/Kit<+> PMID:22652566; Kit<tm5.1Bsm>/Kit<+> PMID:22652566
- Lhcgr: Lhcgr<tm1(KOMP)Vlcg>/Lhcgr<tm1(KOMP)Vlcg>
- Lyplal1: Lyplal1<tm1b(KOMP)Wtsi>/Lyplal1<tm1b(KOMP)Wtsi>
- Mccc2: Mccc2<em1(IMPC)J>/Mccc2<+>
- Mcmbp: Mcmbp<em1(IMPC)J>/Mcmbp<+>
- Mdk: Mdk<tm1.1(KOMP)Mbp>/Mdk<tm1.1(KOMP)Mbp>
- Med25: Med25<tm1b(KOMP)Wtsi>/Med25<+>
- Mgst3: Mgst3<tm1a(KOMP)Wtsi>/Mgst3<tm1a(KOMP)Wtsi>
- Mir144: Mir144/Mir451a<tm1.1Mjwe>/Mir144/Mir451a<tm1.1Mjwe> PMID:20679398
- Mir451a: Mir144/Mir451a<tm1.1Mjwe>/Mir144/Mir451a<tm1.1Mjwe> PMID:20679398
- Mlx: Mlx<tm1.1(KOMP)Vlcg>/Mlx<tm1.1(KOMP)Vlcg>
- Mon1b: Mon1b<em1(IMPC)J>/Mon1b<em1(IMPC)J>
- Mtmr3: Mtmr3<tm1b(EUCOMM)Hmgu>/Mtmr3<tm1b(EUCOMM)Hmgu>
- Mvd003: Mvd003/Mvd003<+> PMID:21553221
- Mvd005: Mvd005/Mvd005<+> PMID:21553221
- Mvd007: Mvd007/Mvd007<+> PMID:21553221
- Mvd009: Mvd009/Mvd009<+> PMID:21553221
- Mvd016: Mvd016/Mvd016<+> PMID:21553221
- Mvd017: Mvd017/Mvd017<+> PMID:21553221
- Mvd018: Mvd018/Mvd018<+> PMID:21553221
- Mvd019: Mvd019/Mvd019<+> PMID:21553221
- Mvd021: Mvd021/Mvd021<+> PMID:21553221
- Mvd023: Mvd023/Mvd023<+> PMID:21553221
- Myd88: Myd88<tm1a(EUCOMM)Wtsi>/Myd88<tm1a(EUCOMM)Wtsi>
- Nckap1l: Nckap1l<m1Iri>/Nckap1l<m1Iri> PMID:19015308
- Necap2: Necap2<em1(IMPC)J>/Necap2<em1(IMPC)J>
- Nelfcd (negative elongation factor complex member C/D, Th1l): Nelfcd<em1(IMPC)J>/Nelfcd<+>
- Nemp1: Nemp1<em1(IMPC)Mbp>/Nemp1<em1(IMPC)Mbp>
- Nsun2: Nsun2<tm1a(EUCOMM)Wtsi>/Nsun2<+>; Nsun2<tm1a(EUCOMM)Wtsi>/Nsun2<tm1a(EUCOMM)Wtsi> PMID:24652767
- Ntaq1: Ntaq1<tm1.1(KOMP)Vlcg>/Ntaq1<tm1.1(KOMP)Vlcg>
- Ntf5: Ntf5<tm1b(EUCOMM)Hmgu>/Ntf5<tm1b(EUCOMM)Hmgu>
- P2rx4: P2rx4<tm1b(EUCOMM)Wtsi>/P2rx4<tm1b(EUCOMM)Wtsi>
- Pacsin2: Pacsin2<tm1b(EUCOMM)Hmgu>/Pacsin2<tm1b(EUCOMM)Hmgu>
- Paip1: Paip1<em1(IMPC)Tcp>/Paip1<em1(IMPC)Tcp>
- Pcdhb10: Pcdhb10<em1(IMPC)Tcp>/Pcdhb10<em1(IMPC)Tcp>
- Pim1: Pim1<tm1Pwl>/Pim1<tm1Pwl> PMID:8233823
- Plac9: Plac9<tm1b(EUCOMM)Hmgu>/Plac9<tm1b(EUCOMM)Hmgu>
- Plekhf2: Plekhf2<em1(IMPC)Wtsi>/Plekhf2<em1(IMPC)Wtsi>
- Ppp1r15a: Ppp1r15a<tm1.1Ajf>/Ppp1r15a<tm1.1Ajf> PMID:16478986
- Ppp1r15b: Ppp1r15b<tm1Dron>/Ppp1r15b<tm1Dron> PMID:19181853
- Ppp2r2b: Ppp2r2b<tm1a(KOMP)Wtsi>/Ppp2r2b<tm1a(KOMP)Wtsi>
- Prkab1: Prkab1<tm1b(KOMP)Wtsi>/Prkab1<tm1b(KOMP)Wtsi>; Prkab1<em1(IMPC)J>/Prkab1<em1(IMPC)J>
- Prkag1: Prkag1<tm1.2Mfor>/Prkag1<tm1.2Mfor> PMID:20881209
- Prpf39: Prpf39<em1(IMPC)Tcp>/Prpf39<+>
- Ptgis: Ptgis<em1(IMPC)Mbp>/Ptgis<em1(IMPC)Mbp>
- Ptp4a2: Ptp4a2<em1(IMPC)Tcp>/Ptp4a2<em1(IMPC)Tcp>
- R3hcc1l: R3hcc1l<tm1b(KOMP)Wtsi>/R3hcc1l<tm1b(KOMP)Wtsi>
- Rab10: Rab10<em1(IMPC)J>/Rab10<+>
- Rab11b: Rab11b<em1(IMPC)J>/Rab11b<em1(IMPC)J>
- Rab3il1: Rab3il1<em1(IMPC)J>/Rab3il1<em1(IMPC)J>
- Rab5a: Rab5a<tm1b(KOMP)Wtsi>/Rab5a<tm1b(KOMP)Wtsi>
- Rcc2: Rcc2<tm1b(EUCOMM)Wtsi>/Rcc2<tm1b(EUCOMM)Wtsi>
- Rev3l: Rev3l<tm1b(EUCOMM)Hmgu>/Rev3l<+>
- Rgsc1088: Rgsc1088/Rgsc1088<+>
- Rgsc1142: Rgsc1142/Rgsc1142<+>
- Rgsc1177: Rgsc1177/Rgsc1177<+>
- Rgsc1605: Rgsc1605/Rgsc1605<+>
- Rgsc485: Rgsc485/Rgsc485<+>
- Rgsc530: Rgsc530/Rgsc530<+>
- Rgsc538: Rgsc538/Rgsc538<+>
- Rgsc548: Rgsc548/Rgsc548<+>
- Rgsc719: Rgsc719/Rgsc719<+>
- Rgsc758: Rgsc758/Rgsc758<+>
- Rgsc859: Rgsc859/Rgsc859<+>
- Rgsc900: Rgsc900/Rgsc900<+>
- Rgsc919: Rgsc919/Rgsc919<+>
- Rgsc930: Rgsc930/Rgsc930<+>
- Rhbdf1: Rhbdf1/Hba<tm1(RHBDF1/HBA)Ajhs>/Rhbdf1/Hba<tm1(RHBDF1/HBA)Ajhs> PMID:17218265; Rhbdf1/Hba<tm1.1(RHBDF1/HBA)Ajhs>/Rhbdf1/Hba<tm1.1(RHBDF1/HBA)Ajhs> PMID:17218265; Rhbdf1/Hba<tm2Ajhs>/Rhbdf1<+> PMID:17218265; 1 more
- Rhd: Rhd<tm1a(EUCOMM)Wtsi>/Rhd<tm1a(EUCOMM)Wtsi>
- Rlim: Rlim<em1(IMPC)Rbrc>/Y
- Rnaseh2a: Rnaseh2a<em1(IMPC)Tcp>/Rnaseh2a<+>
- Rnf10: Rnf10<tm1b(KOMP)Wtsi>/Rnf10<tm1b(KOMP)Wtsi>; Rnf10<em1(IMPC)J>/Rnf10<em1(IMPC)J>
- Rnf123: Rnf123<em1(IMPC)J>/Rnf123<em1(IMPC)J>; Rnf123<em1Nmea>/Rnf123<em1Nmea> PMID:35063657; Rnf123<em2Nmea>/Rnf123<em2Nmea> PMID:35063657
- Rrbp1 (ribosome binding protein 1): Rrbp1<em1(IMPC)J>/Rrbp1<em1(IMPC)J>
- Runx1: Runx1<tm2.1Gss>/Runx1<tm2.1Gss> PMID:23823022
- Rusc1 (RUN and SH3 domain containing 1): Rusc1<em1(IMPC)J>/Rusc1<em1(IMPC)J>
- Scarb2: Scarb2<em2(IMPC)Tcp>/Scarb2<em2(IMPC)Tcp>
- Septin14: Septin14<em1(IMPC)Tcp>/Septin14<em1(IMPC)Tcp>
- Septin8: Septin8<tm1a(EUCOMM)Wtsi>/Septin8<tm1a(EUCOMM)Wtsi>
- Setd6: Setd6<tm1.1(KOMP)Mbp>/Setd6<tm1.1(KOMP)Mbp>
- Slc11a2: Slc11a2<tm1Nca>/Slc11a2<tm1Nca> PMID:15849611
- Slc15a3: Slc15a3<tm1b(KOMP)Wtsi>/Slc15a3<tm1b(KOMP)Wtsi>
- Slc25a21: Slc25a21<tm1d(KOMP)Wtsi>/Slc25a21<tm1d(KOMP)Wtsi>
- Slc27a3: Slc27a3<em1(IMPC)Tcp>/Slc27a3<em1(IMPC)Tcp>
- Slc3a1: Slc3a1<tm1.1(KOMP)Vlcg>/Slc3a1<tm1.1(KOMP)Vlcg>
- Slc40a1: Slc40a1<tm1Nca>/Slc40a1<+> PMID:16054062
- Slc4a1: Slc4a1<tm1Llp>/Slc4a1<tm1Llp> PMID:8808627; Slc4a1<tm1Ahc>/Slc4a1<tm1Ahc> PMID:8841202; Slc4a1<wan>/Slc4a1<wan>
- Slfn14: Slfn14<em1(IMPC)Tcp>/Slfn14<em1(IMPC)Tcp>
- Smarce1: Smarce1<em1(IMPC)J>/Smarce1<+>
- Spred2 (sprouty-related EVH1 domain containing 2): Spred2<em1(IMPC)Mbp>/Spred2<em1(IMPC)Mbp>
- Spta1: Spta1<sph-ha>/Spta1<sph-ha>
- Sptb: Sptb<em1(IMPC)J>/Sptb<+>
- Srprb: Srprb<tm2b(EUCOMM)Hmgu>/Srprb<+>
- St7: St7<em1(IMPC)J>/St7<em1(IMPC)J>
- Stat1: Stat1<tm2b(EUCOMM)Wtsi>/Stat1<tm2b(EUCOMM)Wtsi>
- Steap3: Steap3<tm1.1Mdf>/Steap3<tm1.1Mdf> PMID:16227996; Steap3<tm1.1Atel>/Steap3<tm1.1Atel> PMID:18617898; Steap3<tm1b(EUCOMM)Hmgu>/Steap3<tm1b(EUCOMM)Hmgu>
- Stradb: Stradb<tm1b(KOMP)Wtsi>/Stradb<tm1b(KOMP)Wtsi>
- Stx2: Stx2<tm1b(EUCOMM)Wtsi>/Stx2<tm1b(EUCOMM)Wtsi>
- Susd1: Susd1<em1(IMPC)H>/Susd1<em1(IMPC)H>
- Syne2: Syne2<em1(IMPC)J>/Syne2<em1(IMPC)J>
- Tal1: Tal1<tm1Por>/Tal1<tm1Por> PMID:18550854
- Tbc1d9b: Tbc1d9b<em1(IMPC)J>/Tbc1d9b<em1(IMPC)J>
- Tcim: Tcim<tm1Icle>/Tcim<tm1Icle> PMID:24937306
- Tdp1: Tdp1<em1(IMPC)Tcp>/Tdp1<em1(IMPC)Tcp>
- Tenm1: Tenm1<em1(IMPC)Tcp>/Y; Tenm1<em1(IMPC)Tcp>/Tenm1<em1(IMPC)Tcp>
- Tent5c: Tent5c<em1Adki>/Tent5c<em1Adki> PMID:28931820; Tent5c<em1Hncs>/Tent5c<em1Hncs> PMID:31087039
- Tex2: Tex2<tm1.1(KOMP)Vlcg>/Tex2<tm1.1(KOMP)Vlcg>
- Tfrc (transferrin receptor): Tfrc<tm1Nca>/Tfrc<+> PMID:10192390; Tfrc<Mvd001>/Tfrc<+> PMID:21553221; Tfrc<em1(IMPC)H>/Tfrc<+>; 1 more
- Timp2: Timp2<em1(IMPC)Hmgu>/Timp2<em1(IMPC)Hmgu>
- Tmcc2: Tmcc2<em1(IMPC)Mbp>/Tmcc2<+>
- Tmem9b: Tmem9b<em1(IMPC)J>/Tmem9b<em1(IMPC)J>
- Tmprss6: Tmprss6<msk>/Tmprss6<msk> PMID:18451267; Tmprss6<tm1Dgen>/Tmprss6<tm1Dgen> PMID:20200349; Tmprss6<tm1Dgen>/Tmprss6<+> PMID:20200349; 3 more
- Tpcn1: Tpcn1<tm1.1(KOMP)Vlcg>/Tpcn1<tm1.1(KOMP)Vlcg>
- Trf: Trf<hpx>/Trf<hpx> PMID:3681112
- Trpm6: Trpm6<tm1b(KOMP)Wtsi>/Trpm6<+>
- Trub1: Trub1<tm1b(EUCOMM)Hmgu>/Trub1<tm1b(EUCOMM)Hmgu>
- Tspan32: Tspan32<em1(IMPC)Mbp>/Tspan32<em1(IMPC)Mbp>
- Ttc7: Ttc7<fsn>/Ttc7<fsn> PMID:15155459
- Ttyh3: Ttyh3<em1(IMPC)Tcp>/Ttyh3<em1(IMPC)Tcp>
- Txnl1: Txnl1<em1(IMPC)Tcp>/Txnl1<em1(IMPC)Tcp>
- Ubac1: Ubac1<em1(IMPC)J>/Ubac1<em1(IMPC)J>
- Usp2: Usp2<tm1b(EUCOMM)Wtsi>/Usp2<tm1b(EUCOMM)Wtsi>
- Wars1: Wars1<tm1b(EUCOMM)Hmgu>/Wars1<+>
- Wdr38: Wdr38<em1(IMPC)J>/Wdr38<em1(IMPC)J>
- Wdr41: Wdr41<em1(IMPC)J>/Wdr41<em1(IMPC)J>
- Xrcc3: Xrcc3<tm1b(KOMP)Mbp>/Xrcc3<+>
- Zc3h7a: Zc3h7a<em1(IMPC)J>/Zc3h7a<em1(IMPC)J>
- Zcchc2: Zcchc2<em1(IMPC)J>/Zcchc2<em1(IMPC)J>
- Zfp207: Zfp207<tm1b(EUCOMM)Hmgu>/Zfp207<+>
- Zfp36: Zfp36<tm1(KOMP)Vlcg>/Zfp36<+>
- Zfp513: Zfp513<em1(IMPC)J>/Zfp513<em1(IMPC)J>
- Zfp532: Zfp532<em1(IMPC)J>/Zfp532<+>
- Zfp612: Zfp612<em1(IMPC)J>/Zfp612<em1(IMPC)J>
- Zfp641: Zfp641<em1(IMPC)J>/Zfp641<em1(IMPC)J>
- Zfp644: Zfp644<em1(IMPC)Ccpcz>/Zfp644<em1(IMPC)Ccpcz>
- Zswim1: Zswim1<tm1b(KOMP)Mbp>/Zswim1<tm1b(KOMP)Mbp>
